Eyebrows
Homo sapiens, Enrichr library PhenGenI Association 2021

Set type: genes mapped to variants associated with a trait
Resource: https://www.ncbi.nlm.nih.gov/gap/phegeni

Genes (72):
- SLC24A4 (solute carrier family 24 member 4)
- DMBX1 (diencephalon/mesencephalon homeobox 1)
- EDAR (ectodysplasin A receptor)
- RPL41P1 (ribosomal protein L41 pseudogene 1)
- SLC39A12 (solute carrier family 39 member 12)
- OSR1 (odd-skipped related transcription factor 1)
- LRRIQ1 (leucine rich repeats and IQ motif containing 1)
- SUPT3H (SPT3 homolog, SAGA and STAGA complex component)
- SOX2 (SRY-box transcription factor 2)
- TSPAN8 (tetraspanin 8)
- THAP12P3 (THAP domain containing 12 pseudogene 3)
- HAO2 (hydroxyacid oxidase 2)
- FAHD2P1 (fumarylacetoacetate hydrolase domain containing 2 pseudogene 1)
- UTP25 (UTP25 small subunit processome component)
- ZNF608 (zinc finger protein 608)
- HAND1 (heart and neural crest derivatives expressed 1)
- VIM2P (vimentin 2, pseudogene)
- SMARCE1P2 (SMARCE1 pseudogene 2)
- FGF3 (fibroblast growth factor 3)
- LOC158434 (uncharacterized LOC158434)
- PRDM1 (PR/SET domain 1)
- GREM1 (gremlin 1, DAN family BMP antagonist)
- EN1 (engrailed homeobox 1)
- DMRT2 (doublesex and mab-3 related transcription factor 2)
- GLIS1 (GLIS family zinc finger 1)
- HDAC9 (histone deacetylase 9)
- SLC66A1LP (solute carrier family 66 member 1 like, pseudogene)
- MIR4642 (microRNA 4642)
- LMX1B (LIM homeobox transcription factor 1 beta)
- MBL2 (mannose binding lectin 2)
- MRPL2P1 (mitochondrial ribosomal protein L2 pseudogene 1)
- BMP7 (bone morphogenetic protein 7)
- NDUFS4 (NADH:ubiquinone oxidoreductase subunit S4)
- EDA (ectodysplasin A)
- MTX2 (metaxin 2)
- LINC01600 (long independently transcribed non-coding RNA 1600)
- CISD1P1 (CDGSH iron sulfur domain 1 pseudogene 1)
- FOXD1 (forkhead box D1)
- HERC2 (HECT and RLD domain containing E3 ubiquitin protein ligase 2)
- AUTS2 (activator of transcription and developmental regulator AUTS2)
- PTCH1 (patched 1)
- PAX3 (paired box 3)
- CIR1P1 (CIR1 pseudogene 1)
- ATG5 (autophagy related 5)
- TMEM174 (transmembrane protein 174)
- ALX4 (ALX homeobox 4)
- TCF25 (TCF25 ribosome quality control complex subunit)
- SHOX2 (SHOX homeobox 2)
- MIR588 (microRNA 588)
- LRP5 (LDL receptor related protein 5)
- IRF4 (interferon regulatory factor 4)
- SLC45A2 (solute carrier family 45 member 2)
- LINC00261 (long independently transcribed non-coding RNA 261)
- CEP162 (centrosomal protein 162)
- RPS27AP14 (RPS27A pseudogene 14)
- SYT14 (synaptotagmin 14)
- MKNK1-AS1 (MKNK1 antisense RNA 1)
- HTT (huntingtin)
- PPP6R3 (protein phosphatase 6 regulatory subunit 3)
- ANO1 (anoctamin 1)
- HMGN2P28 (high mobility group nucleosomal binding domain 2 pseudogene 28)
- LOC100507461
- INSIG2 (insulin induced gene 2)
- FGF5 (fibroblast growth factor 5)
- NAV2 (neuron navigator 2)
- SUGCT (succinyl-CoA:glutarate-CoA transferase)
- ZFHX4 (zinc finger homeobox 4)
- ASS1P9 (argininosuccinate synthetase 1 pseudogene 9)
- LINC00615 (long independently transcribed non-coding RNA 615)
- LINC01206 (long independently transcribed non-coding RNA 1206)
- RPSAP25 (ribosomal protein SA pseudogene 25)
- RPL6P2 (ribosomal protein L6 pseudogene 2)
